Organism: Caenorhabditis elegans
Source: Gene Ontology annotations
Aspect: biological process
Evidence codes: IBA biological aspect of ancestor; TAS traceable author statement

Genes annotated directly (3):
- dyb-1 (Dystrobrevin-1): involved in, TAS PMID:11243807
- lin-46 (MoeA N-terminal and linker domain-containing protein): involved in, IBA
- moc-1 (MoaB/Mog domain-containing protein): involved in, IBA

GO term: establishment of synaptic specificity at neuromuscular junction
The biological process in which a synapse between a motor neuron and a muscle is initially formed.
Identifier: GO:0007529
Parent terms: is a synapse organization; part of neuromuscular junction development
